# THAP6 (THAP domain containing 6)

Organism: Homo sapiens
Source: ChEA3, Enrichr query co-occurrence library
Content: the 300 genes that most often appear with the factor in gene lists submitted for enrichment analysis

Co-occurring genes (299):
NCOA3 LRIG1 COLEC11 HOOK2 TXNIP BAZ2B EGR1 AURKB BHLHE40 ITM2C ANKRD12 CHEK2 SERPINB8 FEM1C MBNL1 VEGFA LCOR CTDSP2 TIPARP CHD9 PRNP JMJD1C SRCAP LPP CREBRF
PDPK1 PIGU ABCA1 DMTF1 BCLAF1 DST KLHL24 FANCA PIK3R1 DDR2 PNISR UBA6 ARRDC3 CD2AP CAMSAP2 ATM DPYSL2 CPEB4 TNRC6B RICTOR HOOK3 CDK6 MKLN1 POLR1B SRSF11
ZNF292 PTP4A3 PXDN ZMAT3 DCUN1D4 RCHY1 ARID5B TBL1XR1 TRAF3 SLC38A2 TCF7L2 CREM CDKN1A PRKCSH ZRANB2 ETNK1 POLR1G EFNA2 CCNT2 MBNL2 SMIM29 CISD2 MBD1 ETS1 MYO5A
OSBPL8 TMEM106B FNIP1 IL6ST MIS18BP1 SGK3 DPY19L4 PITRM1 CITED2 WSB1 NFKBIZ PKN2 NUFIP2 NR3C1 NFAT5 IRS2 NKTR MIER3 PMAIP1 MALAT1 EPRS1 CAMK2D SYNE1 NCOA7 FAR1
PHIP HHAT ATF3 IFNGR1 PGF DNAJB4 AHI1 JMY SMAD5 BTG2 HELQ VPS13C G2E3 MXI1 CD44 HIPK3 SLC35A3 EEA1 MDM2 KTN1 GOLGB1 FLNB THBS1 PHF12 ARL4C
ZC3H6 NIPBL ANXA1 ARGLU1 TPM1 TRIM23 DBT PHACTR2 BTG1 BBX PGAP1 HSPA4L TRMT13 KIF1B FOXP1 MINDY2 ARID4B FAM13B GPR155 ZDHHC21 SCAMP1 ACAP2 KMT5B PCMTD1 N4BP2L2
DLEC1 KLF6 SEMA4D EDEM3 INSL6 ARRDC4 BPTF ARHGAP12 CTSB ZBTB10 RAD50 HBP1 PHF20L1 FBXO32 FUBP1 NABP1 MCM2 HIF1A MEF2C TRPS1 KLF12 SLC43A2 CEP135 GADD45A POPDC1
GNPDA1 CD47 UBR3 UGCG DUSP6 BRCA1 TRIP11 TENT4A SMCHD1 U2SURP LUC7L3 SREK1 PDCD4 FZD9 XRN1 GOPC TAOK1 PNN POLI RGS2 TTC14 RORA HSPA8 SPAG9 ENC1
SMAD7 SCRN3 SESTD1 LIMA1 NRIP1 TGIF1 MAP3K2 GDF15 NEK7 PTP4A1 ATP8A1 NAPEPLD CEP57 KIF21A SCAF11 EPHA4 SLC40A1 CFLAR RSRC2 TSC22D3 MARCKS ZFP62 OSER1 ARID4A FCHO2
FNDC3A ZBTB20 PTEN DUSP5 WRN CCPG1 NSRP1 HSPA13 ARL5B NR4A2 SLC7A11 CHD7 ITGB1 FOXO3 B3GNT2 SOX9 HECTD1 KAT6B DMXL1 HNRNPU STAM2 CCN1 DDOST CLOCK HNRNPA2B1
PKN1 SCOC SENP6 DDIT4 BRWD1 FOXN2 PHF3 IER5 AASDH SMARCAD1 TAX1BP1 ZFHX3 ANK3 USP15 CLK4 ERBIN DIP2B LRATD2 PMS1 RO60 UBN2 IFRD1 PLK2 LATS2 CELSR1
ALCAM PPP6R3 SH3PXD2A PRRC2C HOOK1 EVI5 CALD1 LDLR STAG2 CCDC88A VCAN RIPOR2 VAMP4 TRIM33 AFF1 NLRP6 NEK1 IRF2BP2 PPP1R12A HMMR EFR3A LPIN1 TPR ACVR2A
